Set: O-acyltransferase activity (GO:0008374)
Species: Caenorhabditis elegans
Database: WormEnrichr library GO Molecular Function 2018
Set type: genes annotated to a Gene Ontology molecular function

Genes (19):
- W03F9.4 (Choline/carnitine acyltransferase domain-containing protein)
- B0395.3 (Choline/carnitine acyltransferase domain-containing protein)
- mboa-1 (O-acyltransferase)
- cpt-3 (Choline/carnitine acyltransferase domain-containing protein)
- cha-1 (Choline O-acetyltransferase)
- acl-7 (Phospholipid/glycerol acyltransferase domain-containing protein)
- mboa-6 (Lysophospholipid acyltransferase 5)
- cpt-6 (Choline/carnitine acyltransferase domain-containing protein)
- pigw-1 (Phosphatidylinositol-glycan biosynthesis class W protein)
- mboa-2 (O-acyltransferase;diacylglycerol O-acyltransferase)
- acl-3 (Tafazzin family protein)
- F41E7.6 (Choline/carnitine acyltransferase domain-containing protein)
- cpt-2 (Calponin-homology (CH) domain-containing protein;Choline/carnitine acyltransferase domain-containing protein)
- cpt-5 (Choline/carnitine acyltransferase domain-containing protein)
- cpt-1 (carnitine O-palmitoyltransferase)
- cpt-4 (Choline/carnitine acyltransferase domain-containing protein)
- T20B3.1 (Choline/carnitine acyltransferase domain-containing protein)
- acl-6 (Phospholipid/glycerol acyltransferase domain-containing protein;putative glycerol-3-phosphate acyltransferase, mitochondrial)
- mboa-7 (Membrane-bound acylglycerophosphatidylinositol O-acyltransferase mboa-7)
